Organism: Homo sapiens
Source: miEAA, NPInter mature

microRNAs (1):
hsa-miR-106a-3p

microRNA set: RP11-354E23.2
